regulation of lyase activity
Homo sapiens, Harmonizome dataset GO Biological Process Annotations 2023

Any process that modulates the frequency, rate or extent of lyase activity, the catalysis of the cleavage of C-C, C-O, C-N and other bonds by other means than by hydrolysis or oxidation, or conversely adding a group to a double bond. They differ from other enzymes in that two substrates are involved in one reaction direction, but only one in the other direction. When acting on the single substrate, a molecule is eliminated and this generates either a new double bond or a new ring. (Gene Ontology, GO_0051339)

Link: http://amigo.geneontology.org/amigo/term/GO_0051339
Set type: biological process
Association: gene-biological process associations from curated gene annotations
Measurement: association by literature curation

Genes (4):
FTMT, FXN, GUCA1B, PHPT1
